Compound: Barasertib
Species: Homo sapiens
Database: DSigDB
Evidence: kinase inhibitor profiling, Roche panel

Targets (1):
- AURKB (aurora kinase B): Ki 5.01187 nM
